Factor: fkh-10 (Fork-head domain-containing protein)
Species: Caenorhabditis elegans
Database: ChIP-Atlas target genes
Method: ChIP-seq peaks within 5 kb of the transcription start site, averaged over public experiments; at most 1,000 genes are listed

Genes ranked by mean peak score (1000):
F52G2.3, clc-22, Y14H12A.1, 2L52.1, pef-1, fbxa-55, lgx-1, C54G7.1, dnc-6, Y54E10A.10, nlp-46, lgmn-1, T28H10.2, Y50D4B.2, C24H10.4, C24H10.3, Y48D7A.1, Y41G9A.6, sri-63, btb-17, F39E9.14, nas-30, hex-5, nas-6, C55C3.8,
frm-5.2, cTel55X.1, nlp-56, lgc-26, Y57G11C.8, Y57G11C.1130, vha-7, C26H9A.3, B0403.6, str-222, str-221, Y46H3D.1, Y69E1A.1, nsph-3.1, idpp-2, npr-30, fbxa-6, cTel54X.2, Y80D4G.2, R13A5.11, vha-19, Y55H10A.2, srsx-25, Y62E10A.3, W02A2.8,
Y73F4A.2, Y73F4A.1, ssp-36, msp-79, prhg-1, ZK1025.8, ZK1025.2, srv-22, srv-21, srv-19, trf-2, set-15, nhr-104, R11E3.1, clec-9, nhr-259, wve-1, R06C1.4, pot-3, Y46G5A.39, H19J13.2, C04B4.6, C04B4.1, srbc-27, T27C5.10,
pudl-1, clec-80, Y54G2A.48, nas-29, F58A6.5, F58A6.1, ZK1086.3, ZK1086.2, ule-5, Y62H9A.8, Y62H9A.7, fbxa-190, F56C3.7, Y14H12A.2, pudl-2, ttr-17, nhr-244, Y102F5A.1, fbxa-75, fbxa-28, Y49G5A.1, fbxb-99, Y8A9A.2, srh-209, Y51A2B.9,
Y51A2B.16, Y106G6E.4, cyp-33C9, Y73C8C.4, stha-3, unc-30, best-2, B0564.2, Y71A12B.12, fbxa-35, haf-7, Y7A5A.7, pes-10, lgc-35, ZC334.7, sre-47, Y39G8B.9, Y39G8B.13, Y39G8B.10, asna-1, cpn-3, tbb-4, memb-1, Y81B9A.2, Y81B9A.1,
tmed-13, acr-25, Y73B6BL.27, che-10, Y34F4.3, clc-23, srz-32, grd-3, grd-13, C04C3.7, srb-16, Y119C1B.3, K08D8.6, K08D8.12, K08D8.11, K08D8.1, gst-11, vep-2, gei-1, fbxc-23, csp-1, csc-1, alg-2, srg-34, srxa-8,
srd-43, srd-42, mpz-6, arrd-2, Y51B9A.6, Y51B9A.5, Y20C6A.4, W02H3.3, dbd-18, Y43F8B.2, Y119C1B.11, lec-4, gmeb-3, efhc-1, vet-6, acd-5, W04G3.11, egas-3, egas-1, col-42, clec-135, C16A11.7, Y61B8B.3, Y46G5A.28, mrpl-55,
dpm-1, F31E9.6, nlp-55, srj-6, srh-246, srh-245, F31F4.17, Y75D11A.6, srz-9, fbxa-208, ceh-76, Y97E10AL.1, C44F1.1, ugt-24, C49A9.6, C49A9.5, C49A9.10, ins-39, str-66, fbxa-77, fbxa-76, fbxa-169, C31C9.9, Y47H10A.5, Y47H10A.4,
Y47H10A.3, plep-1, nxnr-1, idpb-3, C04G6.6, C04G6.2, C04G6.13, idpb-1, msp-51, msp-113, ZK354.7, ZK354.6, tir-1, ZK380.2, Y51B9A.7, sup-46, fkh-10, Y66H1A.8, sdz-19, mom-1, lev-9, cest-16, ets-10, cka-2, C52B9.19,
nspc-15, nspc-14, F19H6.6, F19H6.5, srdf-2.1, F16C3.1, cdc-48.1, C06A1.7, C06A1.6, timm-17B.1, tctn-1, rpl-18A, cyc-2.1, Y17G9B.5, Y17G9B.4, clec-146, rgs-8.2, fbxa-41, fbxa-40, M01E5.2, ufm-1, tomm-7, tag-307, rpl-35, Y41G9A.17,
rpl-3, nspc-20, nspc-19, nspc-18, nspc-17, nspc-16, brc-1, acs-19, mys-2, Y23H5B.3, str-52, srbc-20, F22F7.12, C45H4.21, C45H4.13, ccm-2, F22H10.3, F22H10.2, K08E7.8, K08E7.6, nep-25, lec-5, ZK1248.17, H41C03.3, rpl-15,
K11H12.8, K11H12.1, F55G7.5, F55G7.3, gtr-1, F25E2.2, T13G4.4, T13G4.1, C46H3.1, Y95D11A.1, F20B10.3, tald-1, set-21, rpl-7A, ell-1, ceh-90, ints-4, cox-4, W09C5.12, thoc-5, H09F14.1, srt-28, scl-19, asp-19, asp-18,
C24B9.3, C53C11.4, natb-1, ska-3, rps-12, rcan-1, pst-2, F54E7.9, srbc-24, tasp-1, rnf-113, ins-13, hpl-2, hlh-27, dpy-28, acdh-2, K01G5.10, C17C3.24, D1025.1, Y53G8AR.1, rpn-8, mrps-6, egg-5, R12E2.11, tag-115,
rpl-12, lin-54, cox-11, JC8.7, JC8.4, pwp-1, ZK899.6, ZK899.5, fbxb-58, rgs-8.1, xol-1, scrm-2, ZK1053.2, ZK1053.1, nst-1, mrpl-10, cct-4, elk-2, Y57G11C.51, glb-11, Y1A5A.1, C36E8.6, F20B6.9, oac-12, irld-1,
arrd-1, Y23H5B.8, pqn-21, cox-5A, mihp-1, C01A2.1, fbxa-221, Y95D11A.5, madd-2, tra-3, dld-1, nspg-9, mog-4, cnnm-3, clec-265, T04B8.5, M02F4.2, glrx-3, T27A8.7, T27A8.2, ubc-3, Y71G12B.31, coq-5, vha-15, rpl-11.2,
AH9.1, spcs-3, dpf-6, K12H4.6, K12H4.5, K12H4.3, mals-1, qars-1, Y41E3.7, tag-340, nhl-2, kbp-2, rps-28, Y41D4B.4, mage-1, F40E3.3, iff-2, F54C9.14, txt-10, ppm-1.A, degt-1, F25D1.8, puf-9, dct-11, atat-2,
unc-87, Y102A11A.1, nas-28, eelo-2, clec-163, rps-19, hsr-9, T05F1.2, K03A11.1, C53C7.3, F02E9.5, F02E9.10, eef-1A.2, pqn-51, exc-14, cwp-4, col-94, col-93, col-92, K11D12.14, K11D12.12, tyr-5, nlp-49, srv-14, tbx-38,
srd-74, C24H11.5, C24H11.2, C24H11.1, miro-1, W05H12.4, K08F11.1, tbcc-1, rps-20, ekl-4, cox-6B, Y71H2AM.6, nduc-2, Y71H2AM.20, Y105E8A.14, Y105E8A.13, nekl-3, F17E5.2, Y97E10AR.2, appg-2, F07H5.7, idpa-2, Y57E12B.4, mcrs-1, egl-9,
chw-1, atp-1, T26E3.7, F22E12.3, hsp-60, Y22D7AL.10, stc-1, txt-14, Y51A2D.13, Y81B9A.3, nstp-10, mdf-1, knl-3, his-41, his-37, his-35, ehbp-1, cct-7, Y58A7A.1, T10B5.4, T10B5.3, C50F4.6, dpy-21, Y59A8B.24, ssna-1,
spl-1, rps-24, ears-2, T07A9.14, uncp-18, clec-223, clec-222, Y32H12A.1, rps-3A, ins-17, ifet-1, Y65B4A.9, gtnt-50, Y18H1A.11, wapl-1, unc-32, tba-1, rpl-22, lin-9, ify-1, htz-1, hrdl-1, fbxb-75, drsh-1, cox-5B,
clec-50, clec-49, chat-1, Y14H12B.2, Y14H12B.1, W04E12.9, R08C7.12, C27A2.12, daf-14, Y32F6A.5, mig-5, dylt-3, cct-1, T05C12.4, Y60A9.3, sor-1, F25B5.6, F25B5.5, F25B5.3, glb-27, sma-9, scl-15, cgh-1, C07H6.9, sap-140,
twk-30, rps-15, F36A2.9, F36A2.7, F36A2.10, rfc-4, panl-2, eef-1A.1, F31E3.2, F31E3.12, tbc-12, sms-2, arr-1, spe-45, rps-23, malt-1, gsk-3, gpap-1, dpm-3, ceh-38, scpr-1, Y18D10A.4, Y18D10A.3, str-115, ing-3,
gcc-2, cup-14, cbp-1, ndub-8, rsa-2, W09D6.1, sam-10, mrpl-20, pdk-1, K08D10.11, F52G3.7, F52G3.1, supr-1, spp-16, sec-61.G, dnj-28, F32D8.7, F32D8.5, F32D8.4, F32D8.14, F32D8.13, F32D8.12, rba-1, nra-2, lin-53,
immt-1, ate-1, T14G11.1, K07A1.10, sdha-1, sco-1, nspc-7, nspc-6, nspc-2, nrde-2, irk-3, hat-1, gtf-2F1, chl-1, atad-3, M03C11.3, F54B3.1, D2021.4, C01F1.6, rml-4, oac-58, goa-1, atrn-1, Y54G2A.50, T04B8.1,
tmem-184, C26C6.9, C26C6.10, rbc-2, ceh-44, ndua-8, Y54F10AM.15, srw-60, mrps-21, jmjd-1.2, col-111, bet-2, F29B9.11, F29B9.1, epn-1, xbx-5, rps-27A, mtm-3, H06I04.6, H06I04.3, ztf-7, pph-6, max-2, mans-3, lipl-2,
M117.1, F46B6.6, F18A11.5, EGAP5.1, C34C12.8, dhhc-2, snr-4, rpt-1, phip-1, mif-2, cpr-1, cnk-1, inpp-4B, unc-13, snf-7, pyk-1, mrpl-54, mdt-19, hrg-7, eef-2, clsp-1, apb-1, ZK1010.8, ZK1010.10, F25H5.10,
C15C8.8, C15C8.7, C15C8.6, C15C8.5, C15C8.4, zig-7, rpl-41.2, rpl-41.1, hda-4, gtf-2E2, gnrr-1, dnj-13, M04F3.5, F54D5.9, F54D5.7, dhgd-1, xrn-2, ulp-1, tomm-20, snb-2, rpl-37A, prp-19, otub-2, natc-1, mrps-2,
mrpl-4, mef-2, hmgs-1, emb-1, dnj-22, cid-1, acd-3, bop-1, W03H9.1, W02B3.3, T23B12.6, T10F2.2, R119.5, K10D2.5, F25B4.7, prp-39, F25B4.4, F23H12.3, C27C12.4, C27C12.1, C09F5.3, unc-10, dnsn-1, C24H12.4, ZC53.1,
hlh-29, K10G9.2, tag-65, sys-1, eif-3.C, cox-18, ccz-1, cct-8, Y55F3AR.2, T23D8.3, wip-1, wdfy-3, sup-26, mdt-11, larp-1, R144.3, R144.13, C26H9A.4, ogt-1, nuo-4, unc-42, ins-37, F08G2.5, F08G2.4, C05G5.7,
C05G5.3, wshc-2, thoc-7, rpl-29, B0513.4, ubxn-3, ubc-6, top-2, srd-20, seip-1, fau-1, rpl-39, npp-3, nhr-258, ncs-5, jamp-1, grl-10, gap-1, fbxa-136, enu-3.1, cyp-32A1, cah-2, aka-1, ahsa-1, Y73B3A.4,
smrd-1, H04D03.6, H04D03.2, F58D12.3, F48A11.4, C26F1.3, C01G10.9, C01G10.7, C01G10.6, C01G10.5, C01G10.4, C01G10.18, C01G10.15, C01G10.10, rpl-14, imp-2, ikb-1, enpl-1, clc-9, nssp-7, set-16, ntl-11, hsp-90, gasr-8, drr-2,
acbp-5, fdx-2, Y73F8A.26, T12D8.10, C47E8.4, C47E8.11, unc-31, sol-1, pamn-1, tmed-3, syp-6, mei-2, ipgm-1, cat-2, bag-1, orc-2, lhfp-4, hsp-1, gmps-1, gln-5, cyn-4, copz-1, clec-196, cap-2, rae-1,
nubp-1, ncs-2, idh-1, hsp-12.6, hsp-12.3, ercc-1, F38E11.9, spc-1, mfb-1, egl-19, dma-1, cutl-8, B0496.6, wwp-1, ucr-2.2, sulp-3, spe-46, secs-1, rbm-26, psf-3, prp-38, pole-2, plrg-1, pbs-4, ocr-3,
mtp-18, mrpl-28, magu-3, ints-6, icd-2, hst-1, hrpa-1, hgo-1, gex-3, fust-1, fubl-3, etr-1, dsb-1, dnj-9, col-41, bca-1, arf-1, Y97E10AR.8, Y97E10AR.1, dbd-1, Y65B4BL.1, pugs-9, W08E12.7, W08E12.6, W06D4.3,
T25D3.3, nssp-16, T13C5.6, T07F8.1, F42A6.6, F42A6.2, snrp-3, C50F2.7, C36E6.8, C29A12.22, C27H5.2, C14F11.7, trap-3, sec-61.B, rpl-6, met-1, eri-5, cogc-5, Y38F2AR.3, prps-1, C43E11.12, srg-14, serp-1.1, lsm-7, lgg-2,
ima-2, hrpk-1, fic-1, dnc-1, col-58, acox-1.6, C46H3.2, unc-80, tub-2, scm-1, Y71G12A.5, twk-36, R12G8.1, F31C3.6, C52B9.8, vti-1, sru-35, mrps-7, let-70, klc-1, clec-182, atg-7, Y5F2A.4, Y57G11C.5, degl-1,
Y57G11C.43, Y57G11C.3, C33D9.3, unc-76, ife-3, dnj-3, asic-2, T28F4.1, B0348.10, soc-2, rpl-5, nhr-48, klp-13, col-38, cdk-7, bcs-1, Y39G10AR.11, F54C9.7, F54C9.3, F13C5.2, sptf-3, ZK105.8, ZK105.6, C01A2.9, unc-16,
unc-108, uaf-1, ttc-7, swsn-3, srg-69, sec-6, ruvb-2, rbd-1, rab-18, pqn-59, par-2, mut-7, mpc-2, mif-3, lact-1, kbp-4, ins-27, ins-24, hlh-33, grd-7, glo-4, eif-2Balpha, eat-5, ddp-1, cyh-1,
col-71, cdc-6, bmy-1, acin-1, aat-2, ZK1098.9, ZK1098.12, ZC334.12, cmtr-1, Y49F6B.9, Y49F6B.2, Y47D9A.4, Y39B6A.43, Y39B6A.42, T23F6.3, T23F6.2, idpp-7, T22D1.3, T22D1.18, gtnt-47, R119.3, F53F10.8, F52A8.1, F46H5.2, F13G3.10,
F09E5.11, C43E11.9, rps-10, rpl-27, egl-30, bcc-1, M7.8, M7.12, tmem-39, D1007.4, nssp-5, D1007.10, C53H9.4, C53H9.3, C53H9.2, C44H4.8, bltp-3B, pde-4, cnnm-2, R04E5.9, R04E5.8, dmsr-2, mxl-3, spv-1, rab-7
